Set: paraventricular nucleus, dorsal part
Species: Mus musculus (genes given as human orthologs)
Database: Harmonizome dataset Allen Brain Atlas Adult Mouse Brain Tissue Gene Expression Profiles
Set type: tissue
Association: gene-tissue associations by differential expression of gene across tissues
Measurement: gene expression by in situ hybridization

High expression (937):
SPEF2, RSBN1L, FCRLA, CDH1, ANGPT1, CAPRIN2, TBCK, RPL10, TEX44, TCF3, MARCHF7, COMMD8, GREB1, AOAH, NPB, ITGB3, MTIF3, EEF1D, PGD, XIRP1, EFCAB9, LRRC36, RDH14, CREB1, SULT6B1,
SEMA6C, KLHDC8B, GPR101, KRT8, NPHP3, PRPF4, NKTR, OTP, CYP21A2, OXT, TRA2B, HUWE1, SLC25A13, SFXN1, MAGEH1, SMAD5, SNORC, CALCR, SPCS2, ACSM5, TERB1, C14orf39, CCNC, MZF1, CYYR1,
MFSD2A, RBM14, MESD, PCDH18, DNAJB9, TRPV2, SPRYD7, SIM1, ERN1, LOC728763, CLEC1B, P2RX1, PLA2R1, SNTB2, ERP29, TM7SF3, MLST8, PPWD1, FOXD4, C1orf54, AASDHPPT, CLCA2, DNAH1, GNS, TMED3,
BTLA, ARHGAP27, MAGOHB, DYNLT4, ASPM, PCSK1, TENT5A, CD38, ZDBF2, IRX4, NPBWR1, SLC35B1, SCN3A, ABCB4, SP4, PYROXD2, SPATA24, A1BG, XBP1, SLC37A1, ABCD1, CLIP2, PRMT1, SLC13A5, SLF1,
KCNH6, CCDC125, CLDN5, PNMA5, ECE2, QPCTL, BTNL2, NT5E, BLOC1S2, ATG4A, TMPO, YY1, SGSM1, PROM1, PDIA6, AVP, NFRKB, LOC730159, HSPA5, GTF2H3, UGT2B7, PPP1R3A, MUC15, CFAP52, DEPDC1B,
ANKRD65, CCDC82, BNC1, POU5F2, WDPCP, TMX1, DNAH9, RPL35, CASP6, ZNF667, EDNRA, CTNNA3, HSP90B1, SURF4, GPR146, CD93, SKAP1, HESX1, SAR1A, ARHGAP4, HM13, POT1, LINS1, ICA1L, TNNT2,
TAGLN2, CSF1, VAX1, EXOSC6, IQCB1, RPS3, RXFP3, TARBP2, RING1, PLD3, APOA5, LY6G5B, ALG6, FBXL18, ITGA2B, KDM5A, PUS7, MTERF3, CACFD1, PCDHA11, AHCY, CNNM3, SEC61B, PRELID1, RPN2,
METTL4, AMT, HNF4G, AS3MT, CD79B, RHAG, FIGN, SPINT2, CEBPA, GPLD1, KCNA5, CADM1, HMMR, ARL4A, CTDP1, CSPG4, RAC2, SLC35F4, DPY19L4, ECI2, PUSL1, TPMT, SIGLECL1, ATP13A5, NNAT,
TMEM273, ZSCAN20, PLCD3, DERL1, SLC39A11, CDH5, MICOS13, TNPO1, GDPD2, AMY2B, TTLL8, KCTD10, NHEJ1, BBX, RSPH3, HACL2, TMX4, ILK, UGT2B17, TMEM175, HSD17B6, BAHCC1, HSPA13, PABPN1, GLRA2,
C19orf44, SPINK5, CNGA4, NCOA5, NEU2, TMEM41A, CCR4, PPP6C, NKAPD1, CFAP54, OR11H6, UFL1, SUSD3, FKTN, GEM, DNAH2, SH3BGRL, LY96, GPR17, FRAT1, KIAA1328, ZMYND15, MAD2L1, ACY1, ZFYVE27,
PGLYRP3, CAMSAP1, GRTP1, SDC3, VSIR, FAM120C, ADISSP, MRRF, SLC24A1, RAD51C, GLG1, RPL13, LMBR1, POF1B, DYNC2H1, AKR7A2, PDE6H, DCAF7, PGPEP1L, PSEN1, CNN2, RBBP6, ART5, GPR50, TRMT1,
TRO, TOM1, TMEM212, ICE2, SHC1, RUFY4, FHL1, CCDC180, RPN1, MAN2C1, RCN1, FNDC9, EPB41L4A, KCNMB1, FIS1, PLXDC2, TRIB3, GPX3, ZBTB33, XRRA1, MTNAP1, SLC35A4, ORMDL1, MAGEL2, CYP2J2,
BPI, LCMT2, GKAP1, ATXN7L3B, CEP112, RPL31, ADH4, NENF, TLL1, CASD1, FGFR3, SAMD14, HOXB4, PGRMC2, PEX12, TMEM229A, DICER1, RAB3B, CUTC, MYEF2, TIMM50, PGRMC1, CFAP100, N4BP2, ADGRE5,
ATG5, EXOC3, CASP4, NUP205, GPR3, PPP1R14C, CRLS1, PRPF19, NAA30, DNAI3, NEU4, FAM20B, IFNE, CLU, ATE1, ALOX15, OMP, RNF186, PYGL, CSPP1, ADAMTS12, DOP1A, REST, ZMYM3, CFAP45,
C16orf54, CD300C, CDK4, CREB3L2, ULK3, SFR1, AGPAT1, TP53BP1, USP25, TMEM222, CPA4, FER1L5, NOS3, L1CAM, SLCO6A1, CEP170, HYOU1, RNASE2, FBXL2, GRIK1, AVPR1A, BLTP1, RAB9A, DHX40, MAPK15,
FMO2, CRYZ, MYD88, MEMO1, CRB1, ZFYVE21, GLP1R, CSF3R, LAPTM5, IL15RA, GALNT5, P2RY6, GFI1, ESR2, CDK2, ASNSD1, CXXC4, CDH2, SNX33, DDOST, MC4R, FOXJ1, GSX1, ZSCAN21, CBX7,
ITGB1, DDR1, KCNK16, IL36R, ZMYM6, CAPN10, POLA1, RXFP2, SPATA46, DUSP22, PACC1, TSPAN4, IFNLR1, TIA1, PTCHD3, PTBP1, UVSSA, DDX50, PDIA4, TMEM164, GLYR1, ASB15, EPB41L4B, RGS5, PTPRH,
ZIC4, BCL3, CPB2, ACVRL1, SARAF, USP22, AGBL3, NUDT16, ACADVL, LRP1B, TMEM176B, GABRG1, PRPF6, SOX2, UNC45A, NIPSNAP1, INTS8, SLC45A2, HVCN1, SLC2A1, LIMK1, RPS12, ZNF652, TMOD3, SNX14,
PDGFRA, ANKRD2, OSBPL1A, RBM5, TERF2, NTSR2, FGF23, POLE, MAP1S, RAB2A, CFAP300, POLQ, AATF, ACIN1, ATIC, CRH, ARMC10, MRGPRE, LGSN, STARD4, VRK1, ASB7, PRR16, TEKT4, LCA5,
DTYMK, PRR23A, EED, GOLT1A, CFAP43, FBXO10, MDC1, ERH, SND1, NECAB1, CLCN5, SRXN1, PRKACB, TSR2, ALDH3A1, USP29, EPHA1, BMP10, MRGPRX3, NLGN3, EML3, PSPN, ENTPD1, ZNF25, CLDN19,
FRMPD2, BBS4, PARM1, LAMP3, CR2, APOA1, NGB, CNTNAP3, PRR9, DEDD, CERS1, OPRK1, WSB1, CTSV, NAA35, MYOCD, CACNG4, KLKB1, PLA2G6, MRNIP, CBLN4, ITIH3, TCEA2, TAS2R41, SOX12,
CRYL1, PPM1M, PIERCE2, MAP3K21, CHKA, MBD6, NPEPPS, STX3, ELF1, KDELR2, PSMD14, MCFD2, MYCL, BRWD1, SAP18, PYY, ZNF595, LRIT2, THBS2, KEAP1, SYNJ2BP, PCDH17, IRF8, RRP7A, MYL2,
BTRC, CERS5, SLF2, EOGT, SPAG7, CATSPERG, WDR27, AGBL2, TINAGL1, ESR1, SLC17A9, P4HA2, EDC4, NMUR2, SZRD1, TMEM71, MED11, GDPD3, ATOH1, GJA1, TAF4B, CD300LB, METTL25B, ZNF267, USP11,
B3GNT1, CRADD, PDXK, NCAM1, CLPSL2, TAF9B, GABRG3, ASIC3, EEF1B2, OR8H1, ZC3H12C, TMEM119, NLGN2, SSR4, MAK, SLC35E4, ZFP57, ZNF423, NALCN, POLR1H, SCNN1A, SNX31, SOX11, TACR2, CHML,
ANKRD1, GABRQ, SHOC1, RACK1, ZFR2, HTR2B, PLPP7, BUB3, ZMYM5, POPDC3, PPP2CB, LY6H, TRH, SPAG16, RHBG, NONO, SLC7A5, DISP3, ZNF280D, THSD7B, GPALPP1, DUSP11, CTH, COQ8B, FXYD6,
RGS9BP, RPL30, HMBS, UGT1A1, ASTN1, UNC5D, RTL5, COL22A1, RNPC3, ZNF524, AAMP, ARFGEF3, OR8I2, CDH17, IFT70A, CPSF6, BMP4, PRSS33, CRTC3, OIT3, AIDA, PCSK1N, ARHGAP36, TP53, RNPEP,
FLT3LG, CAPN6, FSCN2, SEC61G, DSCAM, OR4K5, SOX17, TCF25, ZNF35, PAM, RWDD2A, EIF2S1, CIMAP2, SENP7, RMDN1, SLC35F2, SENP8, ASL, GATA5, CCNA2, ITGAM, HOXA3, MMP27, CDK5, ARVCF,
FAAP100, WT1, DAP, ATP13A4, MORF4L2, EBF2, ZNF565, SLC40A1, CLEC12A, SLC6A19, KLHL21, UTS2, FLCN, NAT2, ZNF689, KISS1R, FUT7, SSR1, SLC13A1, PRPSAP2, HEMGN, RNF215, ATAT1, ADGRG1, BSCL2,
TRPC5, CCER1, CALML5, DZIP3, SBF2, AGBL5, ASCC3, WDR33, CEP55, GLB1, NLRC4, CR1L, C14orf180, ILF3, ALPK1, SGMS1, HAUS6, TEX36, TBK1, SST, NYNRIN, GP1BB, CEACAM1, AGMO, CST11,
GBX2, GPC1, TM2D3, SLC44A2, PRSS41, CD99L2, MAT2A, GCK, COX19, GGPS1, DUSP4, CARTPT, C1D, AURKAIP1, GPAA1, CACNG1, SLC12A1, MR1, SERPINI2, SAV1, CCDC15, RPS8, DHRS9, MAN1B1, ASTE1,
GNL3L, ALDH4A1, TMED1, RALBP1, C4orf33, GC, HDAC6, PAOX, MARVELD2, GALR2, TH, GART, SSR2, SEC24D, MS4A8, MOSMO, SNAPC3, GYS2, ZCCHC12, ZFP64, XCL1, HOOK2, HNF1A, LRRC15, CLEC4G,
CDH16, RLIM, REV3L, CLCN7, SRMS, ACADSB, NDUFA5, GALNS, PTPN11, IST1, TGDS, NTPCR, KLHL36, GP2, NLRC3, DYNLRB1, GET1, SRPK3, COX18, GAP43, FXR2, GSK3B, SHC2, LZTFL1, GALR1,
CCL17, NSG2, MYCBP2, TEKT1, SLC9A3, CDC14B, LAMA4, STARD3NL, ICAM1, CGA, SLC68A1, ZC3H14, QNG1, TM4SF20, PRIM1, HDAC2, TSLIG2, SSH3, FBXO25, CELSR3, SLC26A1, NIPAL3, GPX5, CCNJ, SAA2-SAA4,
TFR2, GSTM3, BACE2, EPM2AIP1, BAIAP3, GNAI2, VTI1B, GGCX, ATG2B, PLA2G4F, RDH10, SLC6A2, PCBP4, GOT1L1, RNASE9, GPR156, TMEM176A, TDRD1, KIZ, HNRNPH3, DLK1, ENO4, NFATC3, SYT10, RFTN1,
RAD51D, OTOS, URM1, LGALS12, RHBDD1, GPX1, CCDC27, CLCA4, SERPINA11, RAB9B, ALDOB, KERA, CAAP1, ELP2, RHBDD2, FOXA3, EPHX2, TSPAN10, TMEM81, ARSK, ADRA2B, TNFRSF13C, LRPAP1, EFNA2, MYO1G,
PRPF3, ZNF593, ATF5, P3H3, N4BP1, GALC, A3GALT2, SLC5A9, AMIGO2, TMEM54, FCGR2B, CTSS, ASCL2, SLC7A1, C5orf34, GPR139, SLC67A1, TNFRSF8, FIBP, SRCAP, GTF2H2, ADCK5, CFAP206, CRNKL1, CHID1,
SPMAP2L, OVGP1, ADAMTS10, FTSJ3, ARHGEF40, FAM8A1, PLXNC1, CRIM1, MARVELD1, INSRR, SNAPC1, FGF4, TIAL1, VKORC1L1, HTR3A, NMU, LSM12, GSC, PLAC8L1, DOHH, KCTD20, CFI, YME1L1, PLIN2, PCDHA10,
CAPS2, NUP160, EMC6, KCNQ1, PRSS37, IFT172, SPDEF, C1QA, OR9Q1, METTL27, NAPEPLD, ATG16L2

Low expression (651):
TIMM21, HARBI1, NMRK2, ZNF317, CELA2A, ERI2, MANEA, TIRAP, GNA13, JAKMIP2, CDC42BPB, COPS9, TPX2, CLN8, ABCD2, ZFAND1, WDR44, PDZD8, SCX, NTNG2, APAF1, SNAP23, FHIP1A, LRRC56, CLEC12B,
GML, DHPS, KRT1, DEPDC1, GPR150, DDX20, SLC4A10, TBC1D22A, CCT8L2, KLHL31, NR6A1, TFDP2, ZNF22, STAB2, SLC25A37, IKZF5, POLR2H, AP5Z1, KRT36, IRF4, HAUS3, PLK1, DIO3, TRIML1, APOBEC2,
CD226, ZIK1, C8orf58, AHNAK2, SHPK, INTS6L, PLPP6, C1R, ARL6IP6, SAXO4, GP9, ECM2, TIPRL, CFAP221, SNF8, HOXB9, ENO3, MMP2, LRRC14B, COL4A4, IFT20, MLXIP, ATP8B1, DNA2, OTC,
PRR14L, SLC37A4, PRXL2C, SLC22A25, TLX3, ULK4, LIG4, F9, RBIS, CCL13, BRI3, GPR152, MCTS1, ACTA1, BMP5, ANTXR1, ARHGAP15, ZNF277, ITPKA, PRKAG3, ALG1, FAM124B, INSM2, GLRX3, VTI1A,
TRMT2B, TBX19, GPR18, MCM5, MTPAP, RP1, CYP2S1, KIF17, PLEKHO1, RGS18, HNRNPH2, CCDC174, TNFSF4, MCU, UBAP1, SUCLG2, UBR7, CCNG2, ZBTB43, KCNJ11, SMCR8, SOX30, C8orf82, FPR2, MINDY2,
RNF19B, LAMA5, CD14, SLC36A3, SLC25A53, OAZ3, KCNC3, TEX55, CYP2C8, KCNAB3, ZC3H4, SCGB1A1, ACTL7A, PRKD2, FBXO2, OCSTAMP, SIAH2, AQP11, INSC, OR2V2, AKT2, FAF1, ATP6V1G3, MAN2A2, REN,
RARA, SYNGR4, SERTAD3, RANBP17, RANBP6, CLIP1, STAT5A, GFRA4, POFUT1, IGFN1, APOA4, TOB2, KIAA1614, ZNF613, SIGMAR1, HDLBP, OR2C1, RASSF6, KRT76, ANXA1, NDUFS4, ARID4B, ZBTB11, RNF182, BCL2L13,
SEMA3E, MYOC, NUMB, TIPARP, C6orf47, RBPJ, PRICKLE3, HOXD9, HOXC8, MARCHF10, CNKSR1, GCDH, VSIG1, HOXD12, NKAIN1, GDNF, CSRNP1, LARP6, ZNF316, ACTC1, CDX4, F13B, TBP, EPG5, LDHC,
OVOS2P, LRBA, COXFA4L3, URB1, PGAP3, ANKRD33B, TMEM243, HSPB6, TMEM230, PRSS35, TCEAL5, NDUFV1, TMEM87A, NAPRT, DUOXA2, LRRC3C, NAPSA, PORCN, IPO11, GDF7, ZNF672, MIEF1, SLC24A2, ACOX2, GPSM3,
SNX7, ATP2B2, AGMAT, FANCA, ERF, MOB3C, LRRK1, PADI3, PPIE, ZNF217, SFTPA1, CACNB4, TFIP11, CYTH1, CDC37, NEIL3, UBE2B, CCDC85B, ASF1A, IP6K3, ATG14, CAMK1G, NOL8, ZNF526, LCP2,
RTF2, ACBD6, KCNA2, ATP6V1B1, HPD, FBXO40, FITM2, PRAM1, SLC25A21, DPP7, MAGEA10, H2AJ, RNF144B, MRPL55, BLOC1S3, BLZF1, CLIC3, PSPH, TMC5, KLHL27, HYAL2, PC, ORC1, ARAP2, ATG4C,
NR4A2, BCL2L15, ECSIT, NIF3L1, CYB5D2, CCDC178, HSPB1, RNF157, ASB12, CBY2, WDR73, FBXW9, CALN1, ACOT9, CCDC14, PKD2, CDKL3, RUNDC1, NFKBID, KYAT3, COQ6, ZFYVE9, ST8SIA5, PGAP6, WRAP53,
TMEM140, CRYGD, MICOS10, RABGEF1, USB1, OLIG2, TK1, CYP27B1, CCR7, LALBA, DCP2, DCUN1D1, DDX19A, SUGCT, MAMDC2, TRDMT1, PIGG, RCOR1, SACK1F, BIN1, B4GALT2, PLIN3, GLT8D2, NCF1, PPHLN1,
NLRP12, ZNF469, HEMK1, MESP2, IRF2, SFTPD, SIAH3, MARK2, ZBTB18, RECQL, ATP6V0D2, KLHL28, INSYN1, PIGC, DAZAP2, GXYLT2, SUN2, RASGEF1B, FBXL14, HORMAD2, VNN1, TMEM52B, HOXD1, EPOP, ANKRD33,
SLC13A4, HYKK, MRC2, CSTA, SEC14L4, ZFP69, CFAP251, POLH, WASF3, ASGR1, TNKS2, SYAP1, THEM6, LACTB, STX8, CCNI, VSIG8, DLGAP2, GINS3, C11orf52, SHB, HPGD, MICU1, LYSMD2, FBXO27,
FUT1, PDGFB, GAL3ST4, ZBP1, SLC7A2, PXMP4, MS4A1, NR4A1, PABPC1L, NOTUM, IL11RA, PROX2, IQGAP3, AZIN2, OSBPL7, SLC25A5, ELOA, XYLB, HAPLN1, B3GALT4, SNX17, LEFTY1, CFAP119, LTB, RAB11B,
ACY3, HPS3, ECM1, ABLIM2, E2F4, CFAP70, DOK4, RAP1GAP2, ADAMTSL5, F5, NFIC, CYGB, NFKBIL1, TUSC1, TMEM60, ADRA1D, FKBP7, SCN4B, CD2, PLEK, G0S2, PTGIR, CAMK2G, PURB, OTUD7B,
SSC4D, C9orf43, IL1RAPL2, ACOT1, GPR174, RBM20, ZNF322, CLMB, DMGDH, NPR3, NAALADL1, NRCAM, SCMH1, DAPK3, PSCA, TMEM37, NIBAN2, CKM, ASPRV1, B3GALNT2, COQ8A, SLITRK5, C16orf86, SLC36A1, ENTPD7,
MLLT10, METTL14, IMP3, MRPS21, MAN2A1, B3GNT4, DIRAS2, MRGPRX1, ENDOV, UGT2A3, PANK1, KCNA1, CEP43, EGR2, ISCA2, SLC24A4, TMEM107, GTF2E2, TMEM69, TMEM106A, DDX49, RGS6, SARM1, SACK1G, RNF112,
GGT6, AIRE, PHF10, TMEM135, DHDH, SIGLEC8, TBC1D5, BFSP2, EHMT2, PSRC1, CCR3, RNMT, NUDT19, PEBP1, CIAPIN1, SLC7A14, ZAR1, TRIM33, POLR1F, CHD9, ZNF710, POLR3G, FAM163A, FILIP1L, HLTF,
TMEM170A, NSUN5, S100A1, PACRG, ISM1, ESF1, RAD52, METTL15, RAB2B, TEX2, SRPK1, TMEM116, STAP2, ITGB1BP1, CSRP3, PHLDA2, HECW2, CLVS2, CADM3, RNASE1, ARAP3, NFIB, CCDC102A, SELENOT, TEPSIN,
TMEM177, CHAD, KRT25, LGI2, HMGCL, POP5, NCF4, PLS1, OR11A1, CMTM2, TRMO, PLA2G4B, SLC16A1, R3HCC1L, SCFD2, MGST3, NXN, SLC30A8, ABCB8, S100A5, TMED7, STK38L, MDK, A4GNT, CHDH,
TMC3, SLC29A4, CEP76, PDZK1IP1, MAX, KCTD15, IDI1, RBM26, ARHGEF28, RBAK, INPP5J, GRINA, PCDHGA6, MAB21L3, PIP4K2A, UAP1, DHX37, CSAD, ARFRP1, YKT6, GP1BA, ZNF646, PEX16, S100A14, SLC60A2,
COPS7B, C1orf159, HES6, THOC7, SYTL1, RBM28, TMCO4, ZNG1A, SOCS4, POP1, OXGR1, PSKH1, MSH3, POLR2J, TRAF2, TTC23, DDX51, STARD5, OR13D1, CYREN, ACTRT2, ROMO1, ZC3HC1, CHCT1, ASIC5,
IL12B, WARS1, CHCHD5, SEPTIN6, CABLES2, BTBD10, TET3, KAZALD1, ZNF507, PPM1L, TMEM97, C1QTNF5, ASB1, DMRT2, PAX9, C2orf69, TGS1, TEDC2, SUGT1, PLSCR5, CCDC191, PTPMT1, EPPK1, KCNK6, NRN1L,
TNNI2, ADGRF3, PXMP2, SCEL, COL14A1, OR10S1, BRAF, TOMM34, C1QTNF12, KLC3, KCNU1, SLC30A3, CFAP69, PXN, SPDL1, RSL24D1, TTC9, SMIM19, IFIT2, SKIC3, WARS2, TRIAP1, ICAM4, KLHL41, MFAP4,
KLHDC1
